# embryonic posterior Malpighian tubule

Organism: Drosophila melanogaster
Source: Alliance of Genome Resources curated wild-type expression

Posterior Malpighian tubule of the embryo.

Genes expressed here (2):
- brk (brinker): (embryonic stage 9, RNA in situ) PMID:17190812
- wg (wingless): (embryonic stage 12, RNA in situ); (embryonic stage 11, RNA in situ); 1 more

Identifier: FBbt:00005635
Parent terms: is a embryonic Malpighian tubule; is a posterior Malpighian tubule; is a posterior ectoderm derivative
